# CBS domain

Organism: Saccharomyces cerevisiae
Source: YeastEnrichr library InterPro Domains 2019
Set type: genes whose proteins contain a domain or belong to a family

Genes (10):
SDS23, IMD1, SDS24, IMD3, IMD4, GEF1, SNF4, CYS4, IMD2, MAM3
